Organism: Xenopus laevis
Source: Alliance of Genome Resources disease annotations
Evidence codes: IEA electronic annotation

Associated genes (2):
- copa.L (COPI coat complex subunit alpha L homeolog): implicated via orthology, IEA based on COPA (Hsa)
- copa.S (COPI coat complex subunit alpha S homeolog): implicated via orthology, IEA based on COPA (Hsa)

Disease: autoimmune interstitial lung, joint, and kidney disease
An autoimmune disease that is characterized by interstitial lung disease, inflammatory arthritis, and immune complex-mediated renal disease and that has material basis in heterozygous mutation in the COPA gene on chromosome 1q23.
Identifier: DOID:0081242
Synonyms: AILJK; autoimmune interstitial lung disease-arthritis syndrome; autoinflammation and autoimmunity, systemic with immune dysregulation; COPA-RELATED CONDITION; COPA syndrome
Parent terms: is a autosomal dominant disease; is a interstitial lung disease; is a autoimmune disease; is a kidney disease; is a primary immunodeficiency disease; is a arthritis
